vacuolar membrane
Schizosaccharomyces pombe, Gene Ontology annotations

The lipid bilayer surrounding the vacuole and separating its contents from the cytoplasm of the cell.

Identifier: GO:0005774
Parent terms: is a bounding membrane of organelle; part of vacuole
Child terms with annotated genes: autophagosome membrane (3); vacuolar proton-transporting V-type ATPase complex (15); PAS complex (4); Ragulator complex (4); lytic vacuole membrane (114); vacuolar HOPS complex (3)
Aspect: cellular component
Evidence codes: EXP inferred from experiment; IBA biological aspect of ancestor; IDA direct assay; IEA electronic annotation; ISS sequence or structural similarity; NAS non-traceable author statement

Genes annotated directly (29):
- abc3 (multi drug resistance-associated protein abc3): located in, EXP PMID:28193844; IEA
- abc4 (vacuolar phytochelatin and glutathione S-conjugate ABC family transmembrane transporter Abc4): is active in, IBA | located in, IEA
- atg8 (autophagy-associated protein Atg8): located in, EXP PMID:33138913; IEA
- avt3 (vacuolar amino acid transmembrane transporter Avt3): is active in, IBA | located in, IEA
- fnx1 (vacuolar amino acid transmembrane transporter Fnx1): located in, EXP PMID:18503766; IEA
- hfl1 (transporter Hfl1): located in, EXP PMID:30451685; IEA
- hmt1 (vacuolar phytochelatin and glutathione S-conjugate ABC family transmembrane transporter Hmt1): is active in, IBA | located in, IEA
- iml1 (GATOR1-SEACIT GTPase activating complex subunit Iml1): is active in, EXP PMID:33534698 | located in, NAS PMID:29199950; IEA
- itr1 (myo-inositol transmembrane transporter Itr1): located in, EXP PMID:16823372; IEA
- npr2 (Npr2/3 complex subunit Npr2): is active in, EXP PMID:33534698; IBA | located in, NAS PMID:29199950
- npr3 (Npr2/3 complex subunit Npr3): is active in, EXP PMID:33534698 | located in, NAS PMID:29199950
- nrf1 (vacuolar transporter chaperone (VTC) complex, GTPase regulator subunit Nrf1): located in, EXP PMID:10628977; EXP PMID:11042180; IEA
- pho84 (inorganic phosphate transporter): located in, EXP PMID:34147496; IEA
- pho842 (inorganic phosphate transporter): located in, EXP PMID:34147496; IEA
- pib2 (zf-FYVE type zinc finger protein and glutamine sensor Pib2): is active in, IDA PMID:39010328 | located in, IEA
- sea2 (SEACAT complex subunit Sea2): is active in, EXP PMID:33534698; IBA
- sea3 (SEA complex subunit Sea3): is active in, EXP PMID:33534698; IBA
- sea4 (GATOR2-SEACAT complex ubiquitin-protein ligase E3 subunit Sea4): is active in, EXP PMID:33534698
- seh1 (GATOR2-SEACAT complex WD repeat subunit Seh1): is active in, EXP PMID:33534698
- shu1 (protein Shu1): located in, EXP PMID:28193844; IEA
- SPOM_SPAC926.06C (leucine-rich repeat-containing protein): located in, EXP PMID:16823372; IEA
- sst1 (calcium permease): is active in, ISS | located in, IEA
- stm1 (G-protein-coupled receptor Stm1): located in, EXP PMID:33189720; IEA
- tor2 (TORC1 serine/threonine protein kinase Tor2): is active in, IDA PMID:22344254
- vba2 (vacuolar amino acid uptake transporter): located in, EXP PMID:20944394; IEA
- vma8 (V-type ATPase V1 subunit D): located in, EXP PMID:16823372; IEA
- vsb1 (sulfate transporter): located in, EXP PMID:35289847; IEA
- vti1 (SNARE protein Vti1): is active in, IDA PMID:33788833
- ypt71 (GTPase Ypt71): located in, EXP PMID:19453973; IEA

Genes annotated directly: located in, IEA (60):
- erd1 (EXS domain-containing protein)
- dpp2 (dipeptidyl peptidase)
- atg14 (protein Atg14)
- ggt2 (gamma-glutamyltranspeptidase Ggt2)
- vac7 (protein vac7)
- SPOM_SPBC19C7.11 (ClC chloride channel)
- gtr1 (Gtr1/RagA G protein Gtr1)
- vps20 (ESCRT-III subunit protein VPS20)
- fsc1 (fasciclin domain protein Fsc1)
- cps1 (carboxypeptidase)
- bor1 (HC03 family inorganic anion exchanger)
- mug86 (acetate transmembrane transporter)
- ctr6 (Cu transporter Ctr6)
- SPOM_SPAC323.07C (MatE family transporter)
- pep3 (ubiquitin-protein ligase E3)
- emp70 (EMP70 family endosomal transport protein Emp70)
- avt5 (vacuolar amino acid transmembrane transporter Avt5)
- erg1 (squalene monooxygenase Erg1)
- pga3 (GPI-phospholipase A2 activity regulator)
- atg11 (autophagy associated protein kinase regulator Atg11)
- atg1803 (WD repeat-containing protein Atg1803)
- vcx1 (CaCA proton/calcium exchanger)
- lsb6 (1-phosphatidylinositol 4-kinase Lsb6)
- fig4 (inositol polyphosphate phosphatase)
- kex1 (serine carboxypeptidase)
- vps45 (vacuolar sorting protein Vps45)
- vac8 (protein Vac8)
- vam6 (guanyl-nucleotide exchange factor Vam6)
- atg1802 (phosphatidylinositol-3,5-bisphosphate binding protein Atg1802)
- mga2 (IPT/TIG ankyrin repeat-containing transcription regulator)
- big1 (family protein BIG1)
- rtc5 (V-type ATPase inhibitor and disassembly protein linked to MTOR)
- reg1 (protein phosphatase regulatory subunit Reg1)
- SPOM_SPCC4B3.13 (MatE family transporter)
- bxi1 (BAX inhibitor family protein Bxi1)
- pmp31 (plasma membrane proteolipid Pmp31)
- SPOM_SPAC1399.01C (transporter)
- pfa3 (palmitoyltransferase Pfa3)
- btn1 (battenin CLN3 family protein)
- vac14 (phosphatidylinositol synthesis protein)
- SPOM_SPBC409.18 (phosphatidic acid phosphatase)
- atg6 (beclin family protein)
- SPOM_SPBCPT2R1.01C (uncharacterized protein)
- lcf2 (long-chain-fatty-acid-CoA ligase)
- SPOM_SPAC2G11.09 (Ca(2+) transporter)
- ptc4 (mitochondrial serine/threonine protein phosphatase PP2C catalytic subunit Ptc4)
- mug133 (protein Mug133)
- atg1801 (WD repeat-containing protein Atg1801)
- abc2 (ATP-binding cassette glutathione S-conjugate transporter Abc2)
- SPOM_SPBC405.03C (transporter)
- rnf13 (RING finger protein)
- SPOM_SPBC15C4.06C (ubiquitin-protein ligase E3)
- SPOM_SPAC630.04C (uncharacterized protein)
- SPOM_SPBC1348.01 (uncharacterized protein)
- atg22 (vacuolar amino acid transmembrane transporter Atg22)
- pmc1 (P2 type calcium transporting P-type ATPase Pmc1)
- aut12 (autophagy associated protein Aut12)
- pcl1 (Fe(2+) transporter Pcl1)
- pib1 (ubiquitin-protein ligase E/phosphatidylinositol(3)-phosphate binding protein)
- dpp1 (dipeptidyl peptidase)

Genes annotated directly: located in, ISS; IEA (32):
- ypt7 (GTPase Ypt7)
- vps11 (HOPs complex subunit Pep5/Vps11)
- vma1 (V-type ATPase V1 domain-containing subunit A)
- wtf23 (wtf meiotic drive antidote Wtf23;wtf meiotic drive poison Wtf23)
- wtf21 (wtf meiotic drive antidote-like Wtf21)
- SPOM_SPBC713.07C (polyphosphatase)
- vtc4 (transporter chaperone complex subunit vtc4)
- wtf4 (wtf meiotic drive antidote Wtf4;wtf meiotic drive poison Wtf4)
- wtf25 (wtf antidote-like meiotic drive suppressor Wtf25)
- wtf16 (wtf antidote-like meiotic drive suppressor Wtf16)
- vma11 (V-type ATPase V0 proteolipid subunit vma11)
- vma3 (V-type ATPase V0 subunit c (proteolipid subunit))
- wtf19 (wtf meiotic drive antidote Wtf19;wtf meiotic drive poison Wtf19)
- vtc2 (polyphosphate synthetase)
- wtf18 (wtf antidote-like meiotic drive suppressor Wtf18)
- vma6 (V-type ATPase V0 subunit d)
- wtf10 (wtf antidote-like meiotic drive suppressor Wtf10)
- vma9 (V-type ATPase V0 subunit e)
- wtf5 (wtf antidote-like meiotic drive suppressor Wtf5)
- vma2 (H(+)-transporting V1 sector ATPase subunit B)
- wtf9 (wtf antidote-like meiotic drive suppressor Wtf9)
- wtf20 (wtf antidote-like meiotic drive suppressor Wtf20)
- erm2 (aminopeptidase)
- vma4 (V-type ATPase V1 subunit E)
- vma13 (V-type ATPase V1 subunit H)
- vph1 (V-type ATPase V0 subunit a)
- gtr2 (RagC/D GTPase Gtr2)
- vma7 (V-type ATPase V1 subunit F)
- vma10 (V-type ATPase V1 domain subunit G)
- vma5 (V-type ATPase V1 subunit C)
- vma16 (V-type ATPase V0 subunit c'')
- wtf13 (wtf meiotic drive antidote Wtf13;wtf meiotic drive poison Wtf13)

Genes annotated directly: is active in, IBA (5):
abc1, SPOM_SPAC2E12.03C, SPOM_SPAC4C5.03, vhc1, vps41

Complexes and other annotated entities (1):
- GATOR1 complex: located in, NAS PMID:29199950

Further genes annotated to more specific terms (51):
ade3, akr1, alg6, ams1, atg1, atg12, atg9, bet1, bhd1, cki2, fab1, fnp1, fnx2, hse1, lam1, lam2, lam3, lam4, mip1, mnr2, pep12, pfa5, pho8, psd3, ptr2,
sft2, SPOM_SPAC14C4.04, SPOM_SPAC14C4.07, SPOM_SPAC15A10.06, SPOM_SPAC23C11.06C, SPOM_SPAC2F3.18C, SPOM_SPBC25B2.03, SPOM_SPBC409.08, SPOM_SPCC126.08C, SPOM_SPCC320.05, SPOM_SPCC550.08, sst4, str2, sut1, tre1, vps16, vps33, vps38, vps55, vps60, vps68, vsl1, wat1, ykt6, zhf1,
zip2
